Organism: Canis lupus familiaris
Source: Gene Ontology annotations
Aspect: biological process
Evidence codes: IBA biological aspect of ancestor; IEA electronic annotation

Genes annotated directly (3):
- ENAM (enamelin): involved in, IBA; IEA
- KLK4 (kallikrein related peptidase 4): involved in, IBA; IEA
- MMP20 (matrix metallopeptidase 20): involved in, IBA; IEA

Genes annotated directly: involved in, IEA (5):
- ASCL5 (achaete-scute family bHLH transcription factor 5)
- CFTR (CF transmembrane conductance regulator)
- ITGB6 (integrin subunit beta 6)
- RELT (RELT TNF receptor)
- SLC24A4 (solute carrier family 24 member 4)

Further genes annotated to more specific terms (4):
- FAM20C (FAM20C golgi associated secretory pathway kinase)
- FAM20A (FAM20A golgi associated secretory pathway pseudokinase)
- LOC119868741 (amelogenin, X isoform-like)
- AMELX (amelogenin X-linked)

GO term: amelogenesis
The process whose specific outcome is the formation of tooth enamel, occurring in two stages: secretory stage and maturation stage.
Identifier: GO:0097186
Synonyms: enamel development
Parent terms: is a odontogenesis of dentin-containing tooth; is a anatomical structure formation involved in morphogenesis
Child terms with annotated genes: enamel mineralization (4)
